ZNF143 (part 3 of 4)
Homo sapiens, Harmonizome dataset ENCODE Transcription Factor Targets

zinc finger protein 143.  (NCBI Entrez Gene Database, 7702)

Link: http://www.ncbi.nlm.nih.gov/gene/7702
Set type: transcription factor
Association: target gene-transcription factor associations by binding of transcription factor near transcription start site of gene
Measurement: transcription factor DNA-binding by ChIP-seq

Genes, continued:
CSF1, GSTO1, C1QTNF6, DNAH11, NRADDP, MIR601, HOOK1, ADAMTS8, PDE6D, NR6A1, TRMO, MIR135A2, LOC100335030, EFNB1, GNGT2, CYTH4, FOXO4, EPN3, MFAP3, MRPL24, LOC100505622, PDK3, LRRIQ1, MORC2, NGRN,
ATP5MG, PLCL2, CHSY1, DLGAP1, NPNT, C1QTNF2, HDAC9, NOSIP, MIR4439, C1GALT1C1, MIR661, C3orf62, KPNA4, FLYWCH1, C1RL, ADAM23, HYKK, MYOZ3, PPFIA2, ANGPTL4, DGKD, BFSP2, LGI2, FANCE, CLP1,
APBB3, MIR4780, CNOT11, PCDHA13, IL1R2, LMO3, IFT52, CNTROB, GNB4, CAV1, CLSTN3, OCEL1, NGLY1, DOCK1, GSTM2, MTNAP1, ANXA9, SAXO4, TEKTIP1, C20orf144, GNG7, ETV1, PPP3CC, CEP83, ZBED11,
FBXW5, PARM1, PMEL, PLXDC1, HECTD1, NPPB, PPIC, CITED1, PCDHA2, MCEE, PMS2P4, NBR1, CDCA4, CDC20, PCDHA5, KCNH8, LRRC49, BCL2L14, PDP1, MRPL51, MIR1225, CPA4, EPHA10, NOPCHAP1, HNF1A,
FRY, LOC100507250, GLS2, BATF3, HAPLN1, CISH, ENTPD8, ASB9P1, GALNT3, GPR63, CUEDC1, CDYL2, MTA3, NTRK3, COA8, DYNC1H1, LOC100131655, CAND1, APBA1, NARS2, ATP10D, CPTP, PRPF39, GPCPD1, CFAP44,
MIR4434, ACE, IRF2BP2, PDRG1, NOB1, KCNMA1, SPMIP3, ESRRA, CDK5RAP3, INPP4B, SLC33A2, PGRMC1, PLAU, ERVK13-1, EPB41L4A-AS1, PPP2R5C, ECSIT, ISM2, ATG7, OSTC, DNAJB11, CFL1, CALB1, PLD6, ANKRD6,
CLEC4G, RPP38-DT, ERMAP, KRT13, EPHA3, GNAZ, MPRIP, EIF2B1, GDNF, MAZ, HGF, BPIFB1, NBEAL2, MIR4462, MRPS2, A4GALT, CKLF-CMTM1, PECAM1, HIGD1A, H1-2, ECHDC3, GOT1L1, FAN1, GTF2E2, NABP1,
EPCIP-AS1, EIF2S3, EEF1D, LGALS8-AS1, MSI2, HERPUD1, GGN, CMTM8, PAFAH2, ABHD1, LIN54, ANXA4, KEL, NAP1L1, PAM16, PRICKLE1, EIF1AX, PIEZO2, MED15, ATAD1, HFM1, PITPNM3, CD300LB, BPIFA4P, AIFM1,
CACNG7, CCNI, MIR3143, CHRAC1, ANKHD1-EIF4EBP3, DHRSX, PIP5K1A, C1orf122, KNL1, KTI12, GGNBP1, KRT17, DHRS7B, ORMDL3, NCF4, MIR4763, LOC653486, PDCL3, IL36R, KNOP1, FGD2, OR1E1, LMTK2, MT1G, HOXD11,
HP1BP3, MATCAP1, EFCAB7, ASTN1, DSCR8, ITPKA, LOC81691, NEK3, IPO9, IL18BP, HTT-AS, PALD1, PPFIA1, GATC, CMPK2, ATF5, EFNA1, ALYREF, KIF14, LOC339529, ANKRD28, FLJ36000, KCNJ11, LOC399815, KITLG,
BUB1, FNDC4, KLHL35, GALE, PRDM9, BEX1, HYAL4, GALNT16, CIBAR1-DT, LPIN2, APOBEC4, ISL1, CYP20A1, LRRC4, MRPL58, LOC400927, KCNK3, ACSF3, NDUFAF3, EHMT1, POLR2C, LOC441242, NCAN, PRORSD1P, ARL13B,
CLBA1, DNAJC28, HOXC12, SANBR, FBXO41, LOC645513, PAXBP1, MZT1, NR5A2, CLSPN, CHAC2, CLEC2D, PPP6R3, CITED4, PAF1, DOCK9, GLCCI1, OGT, FANCF, DNAAF6, CDPF1, METTL23, BAZ1B, FKBP10, LOXL2,
DLX1, PNPLA5, CCR10, DHX8, EIF2AK4, CRTC1, EPG5, PLPP3, NCOA3, MCM10, CNNM3, DGKA, KCNE1, PRMT1, PCMTD2, PCBP1-AS1, NAA35, PROM1, P2RX7, CD320, LY75-CD302, PPP1R21, MAPKAPK2, POMGNT2, PIK3R3,
PLAAT5, EFCAB12, BTG1, ARC, AHR, DECR1, DND1, BIN1, CHCHD4, PIK3CG, ACVR1B, LOC100130298, MPHOSPH9, CFAP418, MGC45800, IRS1, MIR3939, CCDC9, SMIM45, MRPS11, IREB2, HHATL, NUCB2, KCNH4, NYAP1,
GEMIN4, CYLD, FAH, HMGCS1, GPC1, MOGS, CREB3, IFI27L2, DNASE1, IL6R, CTPS1, HCN2, MIR4505, PIGW, IKBIP, NSUN5, FASTK, NT5DC2, FLOT2, ARFGAP3, MPG, C22orf15, GAPDH, MGA, AMHR2,
CYP24A1, MAU2, GNG8, AKTIP, PAIP2B, MIR3655, LRRK1, MC3R, GCSAM, LOC339874, GABRA1, NCK1, POPDC3, MIR759, IGFBP6, GLI4, BCAM, NIN, ADORA3, APBA3, PMP22, IL27, LRRC41, ILDR1, ERG,
RIOX1, IRF3, PLXND1, CASP3, NHLRC4, EPM2A, NME3, CD14, MRPL54, TSPOAP1, GRIK3, MSRB2, DYNLL2, NGB, NDUFB3, AGMAT, MIR195, MIR4290, LY9, ADAMTS14, EBF2, C5orf24, MYD88, CRACR2A, HAX1,
NEDD8, CPO, LOC100131564, PHYH, PEX3, LEPROT, MIR4659B, HELZ2, POP7, KNSTRN, MIR10B, KIRREL3-AS3, HIKESHI, NCAPG, FAAH2, GP9, GLRA1, MECOM, IQSEC1, H2AC15, MIR30E, GREB1, GRIN2C, HBEGF, BICD1,
KIAA0753, NIPA2, MTCP1, DDX47, DOK4, COG4, EPHA5, MCF2L2, OCIAD1, CNR2, CD79A, MTARC2, ADRA2A, ARPC2, EPHB6, STEEP1, LOC401052, METTL14, POC1B-GALNT4, KRTCAP3, NDC1, ANO8, EVPLL, FXYD3, DLST,
MORC1, PC, MRS2P2, CPA5, KCNC2, GOLIM4, OSCAR, MRPS33, MIR210HG, MALAT1, FANCI, LYPD5, CASTOR1, SLC75A1, GPR173, BOD1L1, MLX, BORCS7, DMPK, B4GALNT1, ALDH18A1, CELF6, DPEP3, NDUFV2, LRP2BP,
ARID4A, ASB1, LOC148696, API5, ANKRD16, FNBP1, FBXL18, ANKRD34C, KIAA1755, LINC00466, INKA1, AJUBA, CIAO2B, LAMB3, MIR1245A, CHRD, ESPN, LRRC47, OPHN1, KIT, PPP3R1, DYRK3, NOL3, PDHB, LY6H,
PAQR9, KAT6A, CCSAP, GLT1D1, NALF1, MYBPH, CARS1, CHMP4A, TOP6BL, HELB, MIR4787, CCDC59, ABCC1, NMRK2, EPHX3, FAM47E, NPTN, AKAP12, NAALADL1, CRYGN, ELK1, EVI5, NSUN7, MAFF, NME1,
MIR196B, NMRAL2P, DANCR, GPN3, CDO1, HNF1B, PPP2R5A, NUDT18, INPP5K, COL9A1, CHST11, C1QTNF8, COQ2, G2E3, KLF15, GATA6, PRDX5, ENO1, COPZ1, CDC25B, MIR3662, CUL7, HAS2-AS1, MAP3K15, ATF6B,
CYB561D1, BRI3, PHLDA3, NTNG2, ACRV1, CLEC11A, PRDM16, EIF4G1, FOXN3, PEX12, FAM221B, MAFB, GUSB, LY6E-DT, LINC00475, FUBP1, H1-3, NDUFS6, CCDC77, MPZL3, HOXD9, METTL25, DCUN1D5, LHX4, CCK,
MAT2A, HMGCL, HDAC3, MN1, ENO1-AS1, NR3C1, OXCT1, CLHC1, C8orf76, IGF2BP1, NDFIP2, CNOT6, ESR2, MANEAL, NR1D2, MIR554, C11ORF48, LOC100130705, CASP7, CNPY4, MTMR4, ASPHD2, NFU1, COQ4, FADS2,
PMF1-BGLAP, H3P6, ITLN1, NDUFS2, CSNK1A1, MIR19A, CNOT4, ITPKB, ACBD7, L1CAM, FCSK, HPCAL4, CDH6, PPA2, CD101, FXYD5, ERC1, FRYL, ESRRG, MIR181D, MAPK9, ELK4, C14orf119, NUS1, ARHGEF16,
FURIN, CNIH1, ERI2, C9orf43, DUSP28, CFAP298, GPR3, GALM, C16orf46, MIR769, DNAJA1, MRPL17, CIB1, PISD, IL20RA, MIR4803, FAS-AS1, EIF4A2, FRMPD4, NPPA, CENPN, LRRN1, ANKAR, COL5A3, MIR3178,
NFIL3, GDI1, FMR1, MCPH1, EPB41L3, CC2D1B, MAPRE1, BCAT2, PNPLA7, AGAP3, LINC00226, ICE2, FLT1, EIF4G2, NCR2, PARP8, MTG2, NANOG, ANAPC13, NUDT11, ENOSF1, GSPT2, NPR2, LGMN, PDLIM5,
CHST9, DCPS, PLEKHG1, PCDHGA6, RESF1, CFAP69, MT1JP, MGAT4A, GAPVD1, MTARC1, MED6, CASTOR3P, PRG3, DNAJC18, C5AR2, CTAGE1, DNAJC27, ELMOD2, SNHG32, ITPRIPL2, ITGA3, NPTXR, GOLGA7B, DDR2, DHRS2,
NUBP2, BOD1, KIF5B, PPP1R13B, PPID, CRACDL, CEP290, BAP1, LOC90246, GARIN5A, MIR3650, PROS1, GNG2, BOLA3-DT, NDRG2, DEMA1, INKA2, FRK, PHLPP1, MIX23, IGF2BP3, LAGE3, DAGLB, ATG4D, CHD8,
IDI1, HNRNPDL, CXCR3, ABCD3, C9orf163, GNAQ, DOCK3, IER5, PCLAF, MIR614, MIR663B, PCDHGA5, E2F1, ANAPC11, MIR4426, GCGR, GLT8D1, NPFFR1, CABYR, MAP3K4, DNAAF1, IRF7, MLLT6, IPMK, LSG1,
ANKRD40, RETREG1, SAXO6, INTU, CCDC42, GSTM3, DOCK10, IWS1, HMX2, POGLUT2, PLIN2, CCNO, LOC285740, OR7E91P, ALMS1, HJV, MRPL18, CCDC127, LOXL1, NADSYN1, EMILIN3, CLIC4, HSDL2, MFSD6, EOLA2,
DSG2, DCLK2, LRRC61, KIF20B, GALNT6, LUC7L, ARMC8, LOC729609, ERAP1, CTSS, NDUFA10, FGFR1, CMC2, MIR126, POP5, CDK1, DHX35, MYB, GLS, B3GALT4, LY75, OR6C1, DYNLRB2, IRAK1, ETNK2,
HIPK2, LOC284080, ISG15, MIR4707, COMMD7, GCSH, CCDC134, METTL26, MIR4773-2, HNRNPUL2, IBA57, JAK3, MIR4520-2, EXOC5, KPNB1, KCTD12, HMGA2, NUP210P1, ACSL1, SINHCAF, ATP7A, FEZF2, MAPRE2, ALKBH8, PANX2,
AK2, MIR3936HG, CREBBP, LRRC1, ARL8A, COA3, LONRF3, PEX5L, PATJ, COMT, METTL4, GBX1, DUSP5P1, PPP1R3E, DNAAF5, AACS, DEFB124, PLCB1, DDX18, BSG, PNMA8A, FGF7, PAG1, PDHX, KCTD18,
EPCAM, MSANTD3, MAP4K5, CFAP58, MIR3074, OR51B5, LTBR, MRI1, GP1BB, ATXN2, AJM1, MIOX, HOMER2, BSPRY, NOP14, MIR34C, B4GALT5, KLHL18, NUTF2, NOD1, ADPRM, ABHD12, LINC00254, NR0B1, RNF32-DT,
FAT1, PRKD2, CCNG1, IST1, PLLP, FLII, MIR4688, EFNA3, PNRC2, CMTM7, PLEKHH1, MYO1C, TASOR2, JRK, KLHL26, NETO1, ECHDC2, ABCA7, MIR324, EVC, CDC26, COXFA4L3, MAPK13, GJC1, HTATSF1,
PKM, ATP13A1, FOXP4, MIR567, GRK3, IRF1, NUDT3, MORC4, FANK1, PCDH8, OLFML2B, CELF1, ATP8B1, ADIPOR1, ADAMTS20, IRX1, PLAUR, ING5, CRYL1, MIR4482, PIP4K2B, DACH1, ACSL6, CCDC12, CD53,
IKBKB, CDK6, CCT5, FOS, GPR37L1, ACRBP, CDS2, MIR4741, DCAF17, LAPTM4B, CCNE1, LARGE1, PCDHAC2, CHD7, MRFAP1, CYRIA, EPHX1, KDM2A, PEG10, C8orf44, EEF1DP3, MFSD11, PCYT1B, ISY1, MFAP2,
ONECUT2, ATXN7L1, CR1, CDKN2AIP, HBM, LOC285484, NR2C1, CTRC, NAGA, PCDHB2, CERKL, MAD2L2, LINC00028, ALAD, PIAS3, MASP2, AHI1, EGFEM1P, DHX33, EBF1, GYPC, KRT7, MBNL1, CD38, FLNA,
ITGB3, MAP6D1, PER2, MIR525, LRRC3, IRF8, CBX4, CTXN2, MIR653, ATRX, CCL3, MRPL28, DNAJC6, BICD2, AMACR, KCNS3, KLF17, DNTTIP1, HS3ST3A1, EML2, LNPEP, PLAC9, ASPM, ANTXR1, DNAJB14,
APOOL, ARMC12, FGF17, MRPS10, PPP1R3B, HAAO, DIMT1, FGD3, BPTF, OXGR1, NIPSNAP3B, MRPS21, MIR345, LSM14B, CISD2, MIR760, GRTP1, FOCAD, LINC00311, LRATD1, ECI2, NOP16, LRBA, EMC10, MED4,
GSX1, FNIP2, MKI67, AQP7, CENPP, ODR4, NAGLU, BCL2L13, BIN3, C19orf81, MIR4666A, EVX2, NUDT16L1, RUBCN, MYOCD, DCTPP1, LDHA, NHSL3, MIR96, MIR1245B, MBLAC2, BECN1, ATXN7L3, HLX, LRP1B,
OSBP2, MSL3B, MRPL52, CCDC144CP, DSCR4, KPTN, KPNA5, DDB2, CT45A6, MRPL12, LNPK, PPP1R14B, MIB2, CRABP2, DNAJC2, PCTP, PRIMPOL, B3GAT3, ATP9A, DISC1, LOC100294362, ANKRD20A4P, CFAP61, CD248, FAM66D,
ITGA11, GALNT10, C6orf120, LOC643542, PALB2, APLP2, CDC27, IRAG1-AS1, MBTPS2, LINC00265, MYRIP, LLPH, CYB5R5, FABP3, PACSIN3, HMGB2, LOC100506746, PLSCR1, MIR3909, NUCLEOLIN, GOLGB1, GCOM1, MRPL42, MIR4792, GATD3,
FBXW7, CCDC169-SOHLH2, EEIG1, PILRA, BCAR3, FIZ1, FBXL13, YWHAH-AS1, CDK10, MIR4435-1, MOSPD1, CDK5RAP2, CACNB1, NT5C3A, NUAK1, KRT86, PANX1, ING3, HACD2, CASP10, MOB2, OR1E2, ETFRF1, MAT2B, NOS1AP,
NKD2, CDCA7, APCDD1, FBXO38, PRPF38A, DCLRE1A, PNMA1, KIFBP, ELAPOR2, CDH5, DARS1, PLAGL2, CXorf65, BUD31, GIGYF2, H2BC10, NUSAP1, PHOX2B, LHB, MMAA, PGK1, JAGN1, PLOD1, B2M, DAPP1,
FCHO2, AP3S2, HS1BP3, MIR3194, COPS9, CTXN1, BHLHE22, NR4A1, EPOP, CEBPZ, NPY2R, KLC1, NSMAF, AXIN2, AP1S3, PCYOX1, SLC66A2, ING2, MATN1, GTF2H5, GLIS2, PALS1, MIR449A, FAT2, LENG9,
DMXL2, ANKRD2, EPRS1, IL20, AEBP1, HAVCR2, ATCAY, LOC339593, ANXA2R, ARID4B, POR, FBXO31, DRC11, PHF21B, HNRNPL, CLDND1, GPATCH4, PKP2, PER1, CCDC88A, CSF2, FZD7, MSH4, PHF7, COA4,
MIR184, LBH, CCDC138, HAGH, BLOC1S3, LOC100505715, PAGE1, NELL1, COX20, PELP1, GRHL2, ALG3, IGF2BP2, PCMTD1, SLC66A1LP, IL23A, OSBPL10, COG6, CHD9, POLDIP2, PEA15, EPHA4, KRT8P41, IRAK2, AIPL1,
FRRS1, C19orf48P, HECA, CRIP2, CYB5B, MAN1A1, PRDM8, ATG2A, ACOT4, NTN4, NEK11, CLDN9, PPP1R3D, FLJ33534, DPY19L2P2, PACSIN1, MYL2, FN3K, B4GALT2, MKX, IL15RA, DMTN, HS6ST3, GRIA4, LOC286238,
GRIN3B, CARHSP1, RMC1, PARVG, BMPR1A, CASD1, SLC66A1, OLFML3, FGFR3, APOO, NOP9, C1QTNF4, ADAMTS1, CEP120, PHLDA2, FPR3, ACSM5, C1orf220, LOC100133286, ELAPOR1, CPED1, MIR548C, BMAL1, CINP, PDE4A,
CACNA1B, CD86, NCOA2, DDX42, BABAM2, C10orf71, MTMR10, MBNL2, CATIP, PDPK1, NLRX1, BTBD9, PCDH1, AOX1, CYP17A1, IRF2BP1, GNA15, CECR7, CCDC117, LINC00221, FZD5, DKK2, MPI, MIR1208, COQ6,
BSCL2, NEDD1, MIDN, DEFB121, ACAD10, MEOX2, ABLIM2, COBL, LOC150776, MIR647, C18orf54, ENTREP2, ARMH1, ASIC2, NAT10, PRDX4, KRT80, CDK7, AP2S1, ITGA1, SLC49A3, OLIG1, COL9A2, FANCG, NDUFB9,
GNL2, ATG16L1, CSNK1D, PLEKHM1P1, PEAK3, DCP1B, FSCN2, CARD8-AS1, NFX1, ACAA2, MIR4715, ALDH2, LINC00200, GLA, COPS6, PBLD, FES, CCSER1, CAPN10, MIRLET7B, PCDHGA9, LRP4, CXorf58, FAS, MRGPRF,
H2BC14, RBIS, MIR7-3, GRIP2, CASC3, HPF1, MDGA1, LOC284023, CA10, DUSP2, NOP14-AS1, CHCHD2, AHSA2P, FZD6, ACP7, NUDT21, PHAF1, KAT6B, CLIP1, CYP4F3, PRKN, HOXD10, DHDDS, PCOLCE, GPX1,
FBXO48, POLR2H, MELK, ETF1, CKS1B, MED26, BROX, SHLD1, CACNA1I, LYSMD1, CTSL, ID4, KCNJ5, MRPL43, INPP4A, CENPU, CYP3A4, ATG101, LOC100132215, AP2M1, ERLEC1, DIRAS2, CAPZA1, LOC100505666, HINFP,
DACT3, PAK5, JTB, ADD2, NOM1, PICK1, LINC01550, DHX57, DERL2, EN2, CNEP1R1, MELTF, CAPN2, DDX3X, FAM76B, OPTN, CWH43, DBX1, KRCC1, PMM2, CDCP1, ARL6IP5, KCNK6, DOC2A, ARAF,
LDHC, INO80B, IL23R, ACAP1, KCNIP2, ARL9, CA5BP1, LOC554206, MTFR2, KDM5A, PRXL2A, MIR221, CRIPT, PRDM2, C18orf63, IRF5, ACSS2, FLRT3, MTRES1, KANSL3, MAP3K1, AMZ2P1, PGGT1B, DUSP10, FLAD1,
TESMIN, GABRB3, DNAH14, LCMT2, AEBP2, MIR4274, FZD2, CCDC88C, CDKL3, IGSF9, PPP1R14C, HAUS2, MKNK1, NRXN1, MIR1249, MRPS22, MIR548AD, LYRM4, CBL, ANKRD65, REX1BD, IFT22, LGI4, PPP1R9B, MARK4,
C1orf74, DET1, GALT, ADNP2, EEF2KMT, PALM, LANCL1, LRRC8D, FKRP, FOSL1, FAM86C2P, ENDOV, NR4A2, LAMA1, LOC284950, ARHGAP15, HSF2BP, DUSP11, GEMIN8, LOC100507217, DYM, MIR182, H4C2, ASXL2, LOC100506469,
CYBC1, ODF2, TAFA4, ECD, BEND5, GPR150, CXCL1, CAB39L, LOC440434, FBP1, DUSP22, KTN1, LOC730668, DNAJC30, HCG11, EIF1AD, EXT1, MTFMT, NR1D1, CARNMT1, APH1A, MARS1, CPD, MRPL32, ABHD14A,
PLCXD2, TAFA5, DMTF1, MTMR1, PBDC1, ATP6V1F, MIR320C1, MYO16, C6orf89, LHFPL2, CCDC34, EPB41, AAMP, ARSG, GSTK1, DUSP7, C2CD4A, CYP26A1, INPP1, PARL, MTR, GCKR, DRG2, HCG25, DYNC1I1,
MIR153-1, OXTR, CALHM3, GIPC3, CAMTA2, DOCK2, CDIP1, GLMN, CEBPE, LDHD, CHST14, OGG1, ABHD17B, PCLO, CNTN2, MXI1, ATP8B3, IFIT5, CEACAM16, NOMO3, IGHMBP2, BID, AFF1, B4GALNT3, JPX,
BBS12, MYBL2, TEDC2, CASS4, MMACHC, CLDN3, MYO18B, ATF2, PLEK2, CHURC1-FNTB, DCK, MCTS1, KISS1, GOLT1B, DNLZ, BANF1, IL17RD, ABHD10, EFHD1, NKX1-2, CLYBL, NCBP3, E2F7, MTCL1, MRPS25,
C22orf39, KCNA4, KCTD6, C3orf36, CDH2, TMEM272, ERG28, CERS6, GP5, PIK3R1, GABARAPL1, NOCT, C5orf22, CLOCK, COQ3, ADAT3, CACUL1, PRKRIP1, CYFIP1, KLHDC4, BEST1, MARCHF8, SAMTOR, CACNA1E, MIR4253,
FH, GK, PMAIP1, NAPA, LINC00111, GGA2, CDC34, GLI3, NAAA, DIPK1B, DUT, NUBP1, HPGDS, MTMR6, APOL5, MTOR, PENK, CCL2, MEA1, MYCL, DUS3L, INCENP, CLDN12, LOC100130691, ORM1,
MRPL1, PRECSIT, ADNP, HPN, CCNJL, MROH8, ALKBH5, ETV5, AUTS2, ENAH, INVS, CCDC57, P2RY12, LIG4, POLR3D, VPS50, NASP, PPP1R17, ERCC4, LPCAT2, LAMB1, FLJ13224, HSPE1-MOB4, LINC00310, ATP6V0A4,
PARP4, GON7, BOLA3, CKB, ASPHD1, AFF2, MIR196A1, ARRDC2, HBQ1, PLEKHG4, CHST15, GINS2, FZD10, HNRNPA1L2, FBN3, PLD3, LINC00229, C11orf16, SIRAL2, MIR4441, POMT1, GNAS-AS1, CD6, CSMD3, MAPKAPK3,
CLXN, CNIH3, EGFR, LOC339803, DUOXA2, BIVM, LIMK2, MIR375, NKX2-1, CUL2, GBA1LP, KRT8, MBD3, HTR5A, LINC00051, CSRNP1, BMF, ZNG1E, OR4S1, MIR3167, CFAP97, LMNB1, LRFN3, CYP2R1, CLCN4,
POC5, DOK1, CYB5A, MIR128-1, NDUFC2-KCTD14, GLT6D1, MSMB, HYCC2, MTM1, GSS, GTF2H2C_2, MIR3714, KLHL21, LYN, KCTD14, DPH3, PCSK2, H3C2, DHFR2, MIA3, GSTA4, LRRFIP2, HCG4, MIXL1, GABARAP,
GGNBP2, GLB1, PPP1R1B, CATSPERD, ATP6V0CP3, MAP3K5, LIN28B, AP3D1, IGFBP4, PROCA1, DDX49, POM121L2, MYRF-AS1, MIR1248, NPAS3, LOC154449, MIB1, KEAP1, CHCHD1, GGT6, ECI1, FLJ42351, MPC2, HDGFL3, FAM171A2,
NINJ1, MIR3651, GATA2, MIR3189, HNRNPF, MALT1, OFD1, AP4B1, PDGFRA, DAP3, H2AC14, WASHC4, TAMALIN, CXCR4, CCDC51, NARS1, KIF19, CTHRC1, MEPCE, MIR449C, DHX40, ELMOD3, BAG1, NBEA, GTPBP3,
NCDN, BDH2, CCNT2, IL18, LENG1, MBOAT4, LXN, NPFF, COX5B, CD7, CLIP4, EPS8L1, IL13RA2, LMOD3, KL, PRAF2, LOC100129917, EGOT, MAGEH1, MYRF, ANKMY2, CHD5, KCNK17, LCOR, PCDH18,
HEMGN, MIR3180-4, ATAD5, EPB41L2, BLOC1S1, L3MBTL2, MIR3529, MIR1238, LINC01555, DUSP9, PROB1, BCL7A, LOXL4, MIR4764, IPCEF1, DPY19L2P3, BANK1, KRT3, KIAA0930, ARHGAP11A, PIP4K2C, DDI2, PPIL2, AGPAT4-IT1, MIR1827,
GBF1, ADPRHL1, MYH9, MGC15885, CLINT1, HSPA5, LOC100507424, CTPS2, ACP1, CTSL3P, LOC100128398, CD164, FANCL, LEP, CYCS, FAAH, MIR423, IL4R, LOC100505658, LOC646626, EIF3B, ASB7, OPA1, GLE1, MYH11,
ABCD2, INF2, POLD3, ARPC5, MAPKAPK5, ABI3, BAG4, DR1, PPP2R3C, OTUD5, ADGRG3, FSD1, MIR4673, LCN15, CDH26, NDEL1, GJA5, GMPR, FOXA1, HEMK2, CETN4P, GPR158, KIZ, KCNS1, MIRLET7BHG,
ASCL2, MIR124-1, NTHL1, HADHA, PKLR, HAS3, CILP, HEPACAM2, NUP42, GIGYF1, MIR3614, BRD1, LOC645166, MCRIP1, JMJD6, LOC284837, INSIG1, CAMKMT, LOC100288181, KDSR, DNAH6, HRAS, HES7, LOC100652770, CDH7,
PDE3A, GABRA4, B3GNT3, LOC647323, DNAJC11, LRCH3, PGLS, ABRACL, PMCH, MIR129-2, CHMP2B, EVA1A, AP1S1, APOBEC3C, LOC100128682, HMGN5, EVI2B, NYNRIN, DEPDC1, ELF3, PAQR8, GPT, FAM50B, OAZ2, MCM6,
ERICH6B, MINDY2, NFKBIA, FXYD6, HEG1, FAM222A, CT45A1, MRPS23, NOS3, CD200, CD3D, EXOC3L4, FAM89A, CD2AP, CBLL1, LINC00482, BMP1, AQR, INPP5E, RUBCNL, CCDC166, ABI2, AP4S1, EDEM2, LIN9,
ADI1, GNG3, CCDC15, MIR18B, ARAP2, LYRM9, PEX11G, CORO1C, IFRD2, PKIA, EFCAB6, MZT2B, AOPEP, KCNS2, C16orf86, ERCC2, DPP7, FAM86C1P, GPR107, GASK1A, EXD1, BEND6, F2RL1, DDX27, ARF3,
HMGB3, NT5C2, LOC100506801, ERF, EPM2AIP1, MGRN1, ACVR2A, MIR4672, FCER2, NOP10, INTS1, LOC100190940, MYNN, CAMSAP1, TENT5A, COL6A4P1, DEDD, MIR4767, CEP78, DDIT3, LHFPL1, IP6K2, CDC42EP2, MRE11, MIR4449,
FBXO24, NUP88, DENND1C, MIR3615, ECM1, GMNN, DAPK3, OTULINL, OTUD4, F8, DYNC1LI2, GPR143, MTO1, MIR3180-5, C6orf52, CRIM1, HSPA8, NDUFA8, LOC100507462, NR1H3, PHF6, NAGK, MACROD1, EYA1, CRLF2,
GATAD2B, MIR450A2, ESPL1, NPL, LOC729911, CBR3, GRB2, DUSP5, KCNE3, EXOSC10, ME3, LSS, LEMD2, AMZ2, PRXL2B, LRWD1, PRMT5, CISD1, IGSF22, NDUFC2, BCKDHB, NDUFS7, EPHX4, CD244, DUSP3,
CHD2, ANKRD9, NF1, PIM1, CCL16, ARF1, GATA1, PCDHGB3, HPS3, MMS22L, MLH1, FHIP1B, MBD6, DNAAF8, GABRG3, CHUK, PRCC, CTH, ARMCX5-GPRASP2, MIR298, NAPSB, DGKH, MIR3610, AMN, CCT7,
MYBL1, FSIP1, ITM2C, EBAG9, BCL3, FBL, PBX1, FAM114A1, CEMIP, CCT6A3P, JMJD4, CYP4X1, DEPDC7, MIR611, PLXNB1, CHIC2, PLCG2, IQGAP2, CEP164, FFAR3, ISY1-RAB43, PNPT1, MAPKAPK5-AS1, PCP4L1, NUDCD1,
CFL2, FAAP24, PLEC, BCL7C, OTUD3, PLXNC1, GDE1, DNAJC25, FOXE1, PRDM13, PKD1, LOC642846, IFNGR2, ARL5B, KLHL2, AGPAT2, ACOT8, ADGRE5, BRAF, NHLH1, LOC100287015, PROSER3, CAAP1, EXOSC4, FUNDC2,
EAF1, CACNA2D1, C12orf43, ABRAXAS2, ARL4D, OR4N4, NFE2L2, PARP6, KCNQ2, CLASP1, BAD, FLVCR2, MACROD2, NODAL, NTN1, LOC283710, NFATC2, PLOD3, MIR3945, CFAP100, NAMPT, ASCC1, CD46, PERP, HNRNPUL2-BSCL2,
ADAM33, FASTKD5, KDELR2, DNAAF2, DIRAS1, EDC3, ATP6V1G1, FLJ30679, SIRAL1, IGSF8, PPT1, MCAM, MMP9, APLP1, HMGN4, FAM178B, MMRN1, MANF, NUGGC, C19orf73, BIRC3, MAGEB2, EWSR1, CYP3A5, CEL,
EBF3, EMC1, NFE2L3, PPP1R8, KCTD19, LINC00115, DXO, DRC9, ADPRH, PLAG1, NAPB, HDLBP, KCNN3, CDHR2, DRAM1, KIF3B, FGR, IDH2, KCNA7, PLEKHM3, PCCA, GNAO1-AS1, CDKN2B-AS1, ERLIN2, LONP1,
FHIP2B, NMNAT3, NEXN, BLVRA, PCNA-AS1, MAD1L1, HS6ST1, ACSS1, GPAA1, C1QL4, HBP1, FAM227B, PPP6C, BCCIP, ABHD3, COL11A1, ITGB3BP, MAP3K3, ANKRD42, CASP5, CCDC136, JARID2, FBLN1, POC1B, AKT1S1,
PPIL6, LRGUK, CRAT, GSK3A, GRK2, MAGT1, LSMEM2, POP4, POLR2L, FOXF2, ITGB4, MIR3678, F2RL3, CCDC61, HTRA3, JADE2, CCDC102A, ALG6, ASS1, MFHAS1, AANAT, CNGA3, CRY1, GNPDA1, IZUMO1,
FLI1, ADAMTSL3, LRTM2, HAND1, NEURL2, H2BC8, DDX19A, NNMT, CSNK1E, ENO4, PDF, AP3S1, FBXL16, DISP1, CT55, CATSPERG, KIAA1549, MYEF2, MTHFS, AAAS, FGF8, LOC100506713, DEPTOR, PI4K2A, LEF1,
HPDL, PM20D2, FCGRT, PCDHA4, ECT2L, ERRFI1, ELP5, CPSF4, EFL1, PRKAR1A, MIR1257, MRPL41, CGNL1, ECSCR, ADGRG6, CBR4, WASHC5, LRIT2, PDE4B, FOXO3, IQUB, LOC220729, CA2, NOL4, MSRB3,
PAGR1, CRYAB, CBLC, ADSS1, BTBD6, GMPPA, IL12A, HSPG2, DNAJB4, BNIP5, KIFC2, GPT2, CCDC175, PHKG1, JUP, ARB2A, CLIP2, LIMA1, DBX2, LHX1, ELL, PBX4, PPP6R2, GPR17, LINC01565,
DSC3, CDC45, IL22RA1, MYO5C, BMS1, COL15A1, B3GNT7, MED12L, FBXL17, MIR222, MIR3147, PCDHB13, CBFA2T3, DGKE, KLF13, LARP6, EGR4, NR2C2, PIAS1, LBX2, IPO4, KREMEN2, NFATC1, POLD2, LOC100130992,
LY6E, HIBADH, ENPP5, PDE4DIP, HMX1, POLE4, FBXL9P, IRGQ, OR1A1, ANKZF1, P4HTM, LOC100288846, CFAP57, CAST, HFE, CKAP2L, CPT2, CRISPLD2, GOLGA7, PERM1, ESF1, LEMD3, LIN37, HERC6, LGALS17A,
CLEC17A, DNMT1, CTBP2, MTX1, MED28, NFIA, MIDEAS, COPB1, CHMP7, ATAD2B, FAM53A, CEBPA, HHIPL1, TNFRSF10A-DT, PGPEP1, MAFA, MIR4740, MIR106B, CLDN7, PLPP1, DNASE1L2, GRM2, GPR4, CYP2S1, CHTF18,
NMNAT2, MTMR9LP, FAM131B, PHLDA1, COMP, AFG1L, PCDHB9, VIRMA, MSX2, ING1, CADM4, MIR1469, DNAH12, FAM78A, CIAO1, AUP1, KHDC1, PDIK1L, PAPPA, DPP9, CARD8, PRICKLE3, MRAS, GRAMD1A, DDHD1,
EIF6, MCL1, CLCNKB, CPNE7, MSGN1, ANKHD1, NUP98, DDX23, COA6, CPS1, ACLY, PAFAH1B1, ALDH3A2, ITGAV, CCDC86, PNPLA2, INSR, MED24, MKNK2, KLHDC9, WASHC2A, FCF1, MIR1204, OXR1, LINGO3,
IFT74, HAND2-AS1, MTERF2, EID2B, GNB1L, H2AZ2, GALNT12, NIFK, INTS9, CHAT, ACTA2, MXRA8, CA13, HSP90AB1, BBS2, ATP5MC2, LRPAP1, GUCY2C, CDC42SE2, INTS7, SLC71A2, KIAA0513, MRPS14, BPHL, NUP62,
CIPC, ARHGDIB, MIR1287, ALG11, OSTM1, CYB5R4, MFSD12, PPAN-P2RY11, GRINA, AMIGO3, AFG3L2, CYP46A1, AMIGO2, ATP5F1D, ATP5MF, ELK3, HDAC10, DNASE2, DGAT2, CDKN2A, FDX1, COA1, GAMT, MAP2K1, MAP3K9,
GFOD1, GCH1, FAM133A, FLJ16779, MIR9-3, MEGF10, CDC73, MIR409, DENND3, MIRLET7A3, GRPEL1, PHB1, MAPK1, KLHL29, C22orf23, MTMR8, LRRC25, PPP1R37, EFEMP1, KLRC1, RIDA, CLEC4F, ESYT3, CBX2, PRKCI,
DENND5B, TMEM121B, ATL1, ELF1, CROCC, ACOX1, COX7A2, PCDHGA4, NSUN3, HEXB, MED21, MAN2B1, DCAF8, LOC285629, MPDU1, DCPH1, LHFPL4, CERT1, FAM138D, FAM86DP, MPPE1, LINC00273, LEPR, MIR155HG, ADCY6,
KIF25, MIR4743, MLLT3, KCNQ3, NEDD4L, ALDH5A1, COLGALT1, ANO6, CHTOP, IGF1R, FBF1, POMZP3, PPP1R12C, CNTLN, BLID, PPP1R42, INA, DUSP13B, ALG8, CDK5RAP1, PKN1, NFATC4, ATOH1, PPP2R5B, ENPP4,
AKNA, HECW1, GDPD2, B3GNT8, PDE3B, GFRA1, MARCHF9, ABHD17A, CRTAP, EIF1B, PDGFRB, PAK4, PCDHGB1, GFER, HENMT1, CD160, PFDN2, PPARG, NRIP2, KLHL24, CIRBP-AS1, CRKL, NET1, PGCKA1, KLHL12,
ACTMAP, MAP4K4, DUOXA1, PNPLA6, KCNA5, NIBAN2, MEOX1, OR2AE1, LOC646999, ACTR3C, HOXD12, PLA2G7, C2orf72, KLHL5, AP3M2, RUSF1, KCNMB4, CCNB1IP1, PRDM15, IDNK, CNR1, POLR3A, LRP8, HACE1, FOXD3,
H1-9P, DSC2, DLEU2, ACCS, LYPD6, LMX1B, MECP2, PREX1, FAM220A, PDZD4, DENND2C, NRON, CHIC1, SACK1B, CRNDE, BORCS5, CXCL12, BHLHE41, AKAP8L, ABHD12B, MS4A13, H2BC15, DBP, CETN2, POU2AF3,
FARP1, CENPK, KCNB1, MIIP, ADAMDEC1, MIR4520-1, BLCAP, MIR4739, STUM, CCDC186, HNRNPU, C20orf204, MICU1, ADAMTS9-AS2, DPH1, BMAL2, LTB4R2, BOP1, ADARB2, PRMT6, LIX1, LOC728739, CEP112, KIF1A, LOC100506178,
LTA4H, NDST2, EFHC1, ANGPTL5, FAM110B, CDK16, METTL3, PRF1, EIF3K, BARX2, IQCH, DVL2, CCDC142, NGDN, DMC1, CRYBG2, FERRY3, GPR25, DENND11, MIR4319, PHPT1, MGC16275, CCN1, BEND4, GTF3C6
